Organism: Homo sapiens
Source: ChEA3, Enrichr query co-occurrence library
Content: the 300 genes that most often appear with the factor in gene lists submitted for enrichment analysis

Co-occurring genes (298):
DLX2, CACNA1A, PAX6, PTP4A3, INSM1, DLX1, ISL1, MEIS2, SOX11, LHX2, EGR1, LPAR1, FOXG1, SOX2, EGR2, MAFB, BCL11A, ANK1, GAD1, NR4A2, PTPRN2, SOX6, NR2F2, FEZF2, NR2F1,
NRXN1, POU3F2, SFRP1, TINAGL1, CNTNAP2, BCL11B, DLEC1, MEF2C, NTRK2, LMO3, ESRRG, ID4, CCND2, SOX9, GRIA3, DPYSL2, LHX9, NPTX2, FOS, MAF, PXDN, TBR1, NEUROD1, ELAVL2, DCX,
RBFOX1, EMX2, POU3F3, BHLHE40, SCG2, GNG4, CXCR4, NPPC, POLR2D, TOX3, AURKB, CHD6, PDGFRA, CELSR1, SATB1, ASCL1, ZIC3, NCOA3, PROX1, RTN1, BDNF, SP8, PITX2, EGR3, SYT1,
EBF1, RORA, PCDH19, SOX3, DNER, HOOK1, PCDH8, CELF4, ZIC1, NPY, NFIA, HOOK2, FOXA1, DACH1, EBF3, DLK1, NELL2, KIT, GRIK5, LHX6, FOXC1, PDK4, RELN, TAC1, LRCH4,
IGFBP5, NPNT, SOX1, MEIS1, ZIC2, FOSB, PCDH17, MRTFA, OTX1, TMEM47, ROBO2, WNT7B, BMP2, SATB2, CHGB, CADPS2, GLI3, NEFL, RGS2, ID3, CAMK2B, EFNA5, DCLK1, FZD9, C1QTNF1,
NRXN3, HOPX, FGF13, SOX4, VCAN, LRIG1, DLX5, CADM1, GPM6B, WNT5A, PLPPR3, PCDHA@, BCOR, PLXNC1, ETV1, ID2, GADD45G, SST, RASD1, EPHA4, RUNX1T1, EBF2, PCDH9, LGALSL, GPM6A,
ALDH1A2, CHGA, ZBTB16, MSX1, GPC3, LRATD1, KLF4, FOXP2, DDX11, GPC4, INHBB, FXYD6, SLC6A1, SLC6A2, NRCAM, ONECUT2, VIM, RPRM, GRIA2, CCN1, NFIB, ENPP2, DPYSL3, MAP1B, ETS1,
VSNL1, KCNMA1, PRDM16, LGALS12, CXCL14, SLIT3, AP1S2, PAEP, DDR2, SERPINB8, CTNND2, EPHA3, CD44, GABRB3, ITM2C, COL11A1, PKNOX2, RGS4, NR2E1, CDH4, DMRTA2, VGF, KCNJ3, NEFM, MECOM,
PCDH7, EOMES, AKR1B1, CACNA1H, CELF2, CAMK2N1, NELL1, TSPAN7, CLU, PCDHB16, FABP7, CPLX2, CYP1B1, ALDH1A1, MME, MLF2, SHANK2, DMD, OSER1, SPOCK1, CADPS, ATF3, CXCL10, XK, PLXNA2,
KCNB1, GJA1, CCN2, CDH19, LMX1B, BMP7, SEMA6D, FOXA2, SLIT2, EFNB1, REPS2, PCSK1N, FOXQ1, GDF15, GAD2, PTPRZ1, CFH, FLRT2, THBS1, LEF1, WNT4, PGR, ARHGEF7, THRB, EEF1A2,
BTG2, SNAP25, VSTM2L, CUX2, CDH11, RUNX1, ADRA2A, PTPRT, DLGAP2, SMOC1, GATM, ID1, DLX6, CHRDL1, STMN2, HES5, SLITRK2, PRKCB, GATA3, AJAP1, PCP4, TRPC4, JUN, DPP6, FGFR2,
IGFBP3, ADCY2, IRX2, EDNRB, PCSK2, TBX3, CNKSR2, TIMP3, DUSP6, ADCY1, TWIST1, COL2A1, METAP2, FABP5P1, AUTS2, CRMP1, S100G, PCSK1, NRN1, PITX1, PPP2R2B, CDKN1A, CBFA2T3

Transcription factor: ARX (aristaless related homeobox)
